Compound: PD229213
Species: Homo sapiens
Database: Probes & Drugs

Targets (7):
- HPGD (15-hydroxyprostaglandin dehydrogenase): biochemical pActivity 5.45
- NPC1 (NPC intracellular cholesterol transporter 1): biochemical pActivity 5.35
- THRB (thyroid hormone receptor beta): biochemical pActivity 5.75
- AMPC: biochemical pActivity 5.6
- IMPA1 (inositol monophosphatase 1): biochemical pActivity 5.4
- RAB9A (RAB9A, member RAS oncogene family): biochemical pActivity 5.5
- PTPN11 (protein tyrosine phosphatase non-receptor type 11): biochemical pActivity 4.65
